# SP7 (Sp7 transcription factor)

Organism: Homo sapiens
Source: ChEA3 tissue library, prostate
Content: genes co-expressed with the factor in samples of this tissue

Co-expressed genes (300):
CHAD, IFITM5, HBA2, DIPK1C, SOST, AHSP, ELANE, MPO, PRTN3, CTSG, MS4A3, HBD, EPX, CLC, HBA1, PRSS57, PRG2, PRG3, AZU1, MMP8, HBM, PHEX, ALAS2, OMD, CEBPE,
CLEC11A, IGHV3-53, IGHV3-43, RNASE3, IGLV5-37, DMP1, BPI, COL11A2, WIF1, NEUROD6, CDH15, PHOSPHO1, IRX6, DOK5, IGHV3-71, PRSS35, PGLYRP1, IGHV6-1, GRP, IGHV1-69-2, MEPE, GDF10, IGHV1-58, IGLV4-60, RNASE2,
IGKV3-15, IGHV1-2, TMEM119, COX6A2, IGHV3-54, IGKV2D-24, LRP4, KLF1, IGHV1-46, IGHV3-21, HSPB2, IGHV1-67, ACP5, KRTAP22-1, IGLL1, APOE, IGHV4-61, ENPP2, IGKV2D-40, IGLJ3, IGHV1OR15-4, RP11-361C13.1, RP11-1166P10.8, IGHJ3, AC099799.1,
PDGFD, RFC5P1, CH17-212P11.5, HEMGN, IGHJ2, IGKV3-7, IGHV3-7, IGLV1-36, CCN4, IGLVIV-65, HBB, IGHV3-33, CXCL12, RP11-294C11.5, IGHV1OR15-9, IGKJ3, IGLV3-29, IGHV1-45, FOXS1, MMP9, ENPEP, TSPAN11, RP11-151M7.1, IGHV3-19, CIMIP2B,
CYGB, ADAMTS10, LSP1, CST7, RBM22P12, CFTRP2, FAM20A, SLC8A3, IGHV1-69, CYCSP53, ENPP1, IGHJ5, IGHV3-20, CH17-212P11.4, IGKV2-28, PTPRD, RP4-801G22.2, SLC4A1, EXOGP1, AGTR2, CEACAM8, TMEM114, IGKV3-11, FCN1, IGHV2-5,
IBSP, SCN4A, NCAM1, IGKV4-1, MYL4, C1QTNF1, IGHV3-63, IGLV4-69, CA1, CD4, RP5-1168A5.1, PGF, RP11-415H23.4, AC008984.6, ELOBP3, APLNR, DEFA1B, IGHV2-26, WNT2, DLX5, CEACAM4, IGKV3-20, GATA1, IGHV1-18, GMFG,
IGLV3-25, MEGF10, IGKV2-4, IGLV3-1, SRPX, DEFA3, SERPINF1, ITGB3, IGHG4, IGKJ4, IGLV2-14, IGLV2-5, SATB2, NAPSB, CD5L, COPZ2, SEPTIN4, IGHV4-34, AC018755.18, LYZ, SOX18, HEY2, HLA-DQA2, PGAM1P13, IGHV3-30,
PCOLCE, NFE2, RP11-812E19.9, IGHV3-11, IGHV4-55, CH17-60O17.5, VCAM1, SCARA3, MMP13, IGHV3-15, LTK, RP11-616M22.9, PCDH20, IGKV1-5, IGHV1OR15-2, IGHV2-70, OSCAR, TMEM204, LUM, SEMA6D, RPL39P34, LGR6, ITGB2, OR4K14, OR1D5,
IGHV3-6, SYT12, WNT1, IGHV3-23, IGHA1, ELOCP5, SOX3, IGHM, COLEC12, IGHV4-4, LRRC15, IGHV3-41, SPP1, LMO2, GGT5, HSPB2-C11orf52, C1QTNF5, RP1-241P17.7, RP11-686D22.2, ARHGEF6, LPL, SVEP1, IGHV3-74, IGHV3-13, TERF1P2,
IGHV7-27, CYCSP30, DLX3, IGKV1-33, CFD, GPC4, SQSTM1P1, FCGRT, HLA-DRB3, RCN3, IGLV3-19, GLDN, TRAV8-1, TRAK2, PIP5K1P2, IGLV3-10, AC233755.2, EPB42, THY1, INSC, PTPRZ1, OLFML2A, RP11-989E6.1, CD36, IGLV1-44,
RP11-267M23.5, FUT7, RP4-590F24.1, TMTC1, MDFIC, IGHV4-31, APOL5, DEFA4, IGKV3OR2-268, RP11-16F15.4, IGLV3-27, LCN9, CELA1, CD200, DLX6, KCTD12, IGHV3-66, CTSK, ADAP1, IGKV1D-39, SERPINI1, IGKV1-39, IGHA2, ESAM, RUNX2,
BCL6B, IGKV2-26, USP17L5, AC073135.3, MC4R, NKG7, GLT8D2, MMRN2, PCDH18, COL5A3, GAPDHP17, FXYD1, IGHV3-72, ITGAM, MTCO3P20, IGHV1OR15-1, RP11-294C11.4, WI2-88277B6.1, IGLV10-54, CLDN5, OLFML2B, INPP4A, DNASE1L3, IGLV9-49, ANO5
